# CACUL1

Organism: Homo sapiens
Source: miEAA, NPInter mature

microRNAs (32):
hsa-miR-106b-3p, hsa-miR-130a-3p, hsa-miR-130b-3p, hsa-miR-15a-3p, hsa-miR-15b-3p, hsa-miR-16-1-3p, hsa-miR-181b-3p, hsa-miR-195-3p, hsa-miR-19a-3p, hsa-miR-19b-1-5p, hsa-miR-219a-1-3p, hsa-miR-219a-5p, hsa-miR-27b-3p, hsa-miR-301a-3p, hsa-miR-301b-3p, hsa-miR-3666, hsa-miR-424-3p, hsa-miR-4262, hsa-miR-4295, hsa-miR-454-3p, hsa-miR-455-3p, hsa-miR-4782-3p, hsa-miR-497-3p, hsa-miR-503-3p, hsa-miR-503-5p,
hsa-miR-520f-3p, hsa-miR-543, hsa-miR-655-3p, hsa-miR-6766-3p, hsa-miR-6838-5p, hsa-miR-760, hsa-miR-874-3p
